Organism: Homo sapiens
Source: Enrichr library Rare Diseases GeneRIF Gene Lists
Set type: genes associated with a disease
Resource: https://www.ncbi.nlm.nih.gov/gene/about-generif

Genes (20):
CD40LG CLEC7A CTLA4 CXCL8 FAS FASLG FN1 HLA-DQB1 HLA-DRB1 IFNG IL10 IL12B IL12RB1 IL15 IL4 NFE2L2 NOS2 TLR2 TLR4 TNF

Gene list: Paracoccidioidomycosis
